Organism: Homo sapiens
Source: singleCellBase
Tissue: Lung

Markers, PMID 31221805 (2):
JCHAIN IGKC

Markers, PMID 31892341 (3):
- JCHAIN (joining chain of multimeric IgA and IgM)
- SBP1
- SDC1 (syndecan 1)

Markers, PMID 32042191 (6):
- IGHA1 (immunoglobulin heavy constant alpha 1)
- IGHG1 (immunoglobulin heavy constant gamma 1 (G1m marker))
- IGHG2 (immunoglobulin heavy constant gamma 2 (G2m marker))
- IGHG3 (immunoglobulin heavy constant gamma 3 (G3m marker))
- IGHG4 (immunoglobulin heavy constant gamma 4 (G4m marker))
- IGHM (immunoglobulin heavy constant mu)

Markers, PMID 32398875 (1):
IGHG4

Cell type: Plasma cells, Lung
Papers: Proliferating SPP1/MERTK-expressing macrophages in idiopathic pulmonary fibrosis | scRNA-seq assessment of the Human lung, spleen, and esophagus tissue stability after cold preservation | Regenerative lineages and immune-mediated pruning in lung cancer metastasis | Single-cell landscape of bronchoalveolar immune cells in patients with COVID-19
